Epithelial cells, Neuruloids
Homo sapiens, singleCellBase

Subtypes: Epithelial mesenchymal transition and migratory cells; NE1; NE2
Papers: Self-organizing neuruloids model developmental aspects of Huntington disease in the ectodermal compartment
Tissue: Neuruloids

Markers, PMID 31501559 (6):
- FOXD3 (forkhead box D3)
- TFAP2A (transcription factor AP-2 alpha)
- CHD6 (chromodomain helicase DNA binding protein 6)
- NGFR (nerve growth factor receptor)
- SNAI2 (snail family transcriptional repressor 2)
- ZEB2 (zinc finger E-box binding homeobox 2)

Markers, PMID 31501559 (6):
CHD6, FOXD3, NGFR, SNAI2, TFAP2A, ZEB2

Markers, PMID 31501559 (5):
- EMX1 (empty spiracles homeobox 1)
- EMX2 (empty spiracles homeobox 2)
- PAX3 (paired box 3)
- BARHL1 (BarH like homeobox 1)
- LHX5 (LIM homeobox 5)

Markers, PMID 31501559 (3):
- IRX3 (iroquois homeobox 3)
- DMBX1 (diencephalon/mesencephalon homeobox 1)
- PAX3 (paired box 3)
